Organism: Homo sapiens
Source: DGIdb

Targets (12):
- AKR1B1 (aldo-keto reductase family 1 member B): NCI
- CCND1 (cyclin D1): NCI
- CDX2 (caudal type homeobox 2): PharmGKB
- DPYD (dihydropyrimidine dehydrogenase): CGI, CIViC, NCI
- EGFR (epidermal growth factor receptor): PharmGKB
- ERBB2 (erb-b2 receptor tyrosine kinase 2): NCI
- FASTKD3 (FASTK mitochondrial RNA regulator 3): PharmGKB
- MAPK1 (mitogen-activated protein kinase 1): NCI
- MTRR (5-methyltetrahydrofolate-homocysteine methyltransferase reductase): PharmGKB
- SMAD7 (SMAD family member 7): PharmGKB
- TYMS (thymidylate synthetase): inhibitor; ChEMBL, TdgClinicalTrial
- UMPS (uridine monophosphate synthetase): PharmGKB

Compound: URACIL
